Phenotype: blood vessel endothelial cell migration
Species: Danio rerio
Database: ZFIN single-gene phenotypes, by affected structure or process
Description: The orderly movement of an endothelial cell into the extracellular matrix in order to form new blood vessels during angiogenesis.
Identifier: GO:0043534
Parent terms: is a endothelial cell migration
Child terms with annotated genes: cell migration involved in sprouting angiogenesis (7); venous endothelial cell migration involved in lymph vessel development (5)
Aspect: biological process

Genes whose perturbation gives this phenotype (17):
- acvrl1 (activin A receptor like type 1): (process quality) pt505Tg; y7Tg + MO3-acvrl1 ZDB-PUB-160612-8
- amot (angiomotin): (disrupted) y1Tg + MO1-amot ZDB-PUB-070820-14; (disrupted) y1Tg + MO2-amot ZDB-PUB-070820-14; (disrupted) y1Tg + MO1-amot ZDB-PUB-081001-19
- cald1b (caldesmon 1b): (disrupted) WT + MO1-cald1b ZDB-PUB-081105-18
- cxcr4a (C-X-C motif chemokine receptor 4a): (process quality) cxcr4a<um20/um20>; la116Tg ZDB-PUB-091023-4
- egfl7 (EGF like domain multiple 7): (disrupted) WT + MO1-egfl7 ZDB-PUB-080309-21
- mcamb (melanoma cell adhesion molecule b): (decreased process quality) is5Tg; y7Tg + MO3-mcamb ZDB-PUB-150207-2
- mib1 (MIB E3 ubiquitin protein ligase 1): (disrupted) mib1<unspecified> ZDB-PUB-070210-29
- nostrin (nitric oxide synthase trafficking): (process quality) y1Tg + MO2-nostrin ZDB-PUB-120706-13
- nrarpa (NOTCH regulated ankyrin repeat protein a): (disrupted) y1Tg + MO1-nrarpa ZDB-PUB-090123-14
- nrarpb (NOTCH regulated ankyrin repeat protein b): (disrupted) y1Tg + MO1-nrarpb ZDB-PUB-090123-14
- ntn1a (netrin 1a): (decreased process quality) is5Tg; y7Tg + MO4-ntn1a ZDB-PUB-150207-2
- plekhg5a (pleckstrin homology domain containing, family G (with RhoGef domain) member 5a): (disrupted) y1Tg + MO4-plekhg5a ZDB-PUB-081001-19; (disrupted) y1Tg + MO3-plekhg5a ZDB-PUB-081001-19
- plekhg5b (pleckstrin homology domain containing, family G (with RhoGef domain) member 5b): (disrupted) y1Tg + MO1-plekhg5b ZDB-PUB-081001-19; (disrupted) y1Tg + MO2-plekhg5b ZDB-PUB-081001-19
- ppp1cab (protein phosphatase 1, catalytic subunit, alpha isozyme b): (disrupted) y1Tg + MO1-ppp1cab + MO2-ppp1cab ZDB-PUB-090429-4
- ppp1cc (protein phosphatase 1, catalytic subunit, gamma isozyme): (disrupted) y1Tg + MO1-ppp1cc + MO2-ppp1cc ZDB-PUB-090429-4
- ppp4ca (protein phosphatase 4, catalytic subunit a): (disrupted) y1Tg + MO1-ppp4ca + MO2-ppp4ca ZDB-PUB-090429-4
- thsd7aa (thrombospondin, type I, domain containing 7Aa): (disrupted) y1Tg + MO2-thsd7aa ZDB-PUB-110518-41; (disrupted) y1Tg + MO1-thsd7aa ZDB-PUB-110518-41

Further genes annotated to more specific terms (10):
- adgrg6 (adhesion G protein-coupled receptor G6)
- svep1 (sushi, von Willebrand factor type A, EGF and pentraxin domain containing 1)
- ccbe1 (collagen and calcium binding EGF domains 1)
- zap70 (zeta chain of T cell receptor associated protein kinase 70)
- rab13 (RAB13, member RAS oncogene family)
- mafba (MAF bZIP transcription factor Ba)
- syk (spleen tyrosine kinase)
- dll4 (delta like canonical Notch ligand 4)
- flt4 (fms related receptor tyrosine kinase 4)
- cxcl12b (C-X-C motif chemokine ligand 12b)
